# TICARCILLIN

Organism: Homo sapiens
Source: Probes & Drugs

Targets (8):
- DACA: inhibitor; drug target
- DACB: inhibitor; drug target
- DACC: inhibitor; drug target
- FTSI: inhibitor; drug target
- MRCA: inhibitor; drug target
- MRCB: inhibitor; drug target
- MRDA: inhibitor; drug target
- PTGS1 (prostaglandin-endoperoxide synthase 1): biochemical pActivity 4.81
